Organism: Xenopus laevis
Source: Gene Ontology annotations
Aspect: biological process
Evidence codes: ISS sequence or structural similarity

Genes annotated directly (1):
- lrrc8e.L (leucine rich repeat containing 8 VRAC subunit E L homeolog): acts upstream of or within, ISS

GO term: cyclic-GMP-AMP transmembrane import across plasma membrane
The directed movement of cyclic-GMP-AMP from outside of a cell, across the plasma membrane and into the cytosol.
Identifier: GO:0140361
Parent terms: is a purine ribonucleotide transport; is a adenine nucleotide transport; is a cyclic nucleotide transport; is a import across plasma membrane; is a guanine nucleotide transmembrane transport
